Organism: Homo sapiens
Source: CellMarker 2.0
Tissue: Intestine
Condition: normal

Marker genes (2):
- desmin: experiment (PMID 33993489)
- α-SMA: experiment (PMID 33993489)

Cell type: Smooth muscle cell, Intestine
Cell Ontology: CL:0000192
Papers: Novel mechanisms and clinical trial endpoints in intestinal fibrosis. Immunological reviews 2021 (PMID 33993489)
